Organism: Homo sapiens
Source: Harmonizome dataset CTD Gene-Chemical Interactions
Set type: chemical
Association: gene-chemical associations by manual literature curation
Measurement: association by literature curation

Genes (54):
- ALB (albumin)
- APOE (apolipoprotein E)
- ATF2 (activating transcription factor 2)
- BAX (BCL2 associated X, apoptosis regulator)
- BCL2 (BCL2 apoptosis regulator)
- BCL2L1 (BCL2 like 1)
- BIRC5 (baculoviral IAP repeat containing 5)
- CASP3 (caspase 3)
- CASP8 (caspase 8)
- CAT (catalase)
- CCL5 (C-C motif chemokine ligand 5)
- CCND1 (cyclin D1)
- CD38 (CD38 molecule)
- CD69 (CD69 molecule)
- CDKN1A (cyclin dependent kinase inhibitor 1A)
- CKM (creatine kinase, M-type)
- COL1A1 (collagen type I alpha 1 chain)
- COL3A1 (collagen type III alpha 1 chain)
- CREB1 (cAMP responsive element binding protein 1)
- CRYZ (crystallin zeta)
- CSF2 (colony stimulating factor 2)
- CYP3A4 (cytochrome P450 family 3 subfamily A member 4)
- DLST (dihydrolipoamide S-succinyltransferase)
- DNASE1 (deoxyribonuclease 1)
- FOS (Fos proto-oncogene, AP-1 transcription factor subunit)
- G6PD (glucose-6-phosphate dehydrogenase)
- GSR (glutathione-disulfide reductase)
- GSTP1 (glutathione S-transferase pi 1)
- IFNA2 (interferon alpha 2)
- IL10 (interleukin 10)
- IL1A (interleukin 1 alpha)
- IL1B (interleukin 1 beta)
- IL2 (interleukin 2)
- IL4 (interleukin 4)
- IL6 (interleukin 6)
- KRT14 (keratin 14)
- KRT17 (keratin 17)
- KRT19 (keratin 19)
- KRT7 (keratin 7)
- LMNB1 (lamin B1)
- LRAT (lecithin retinol acyltransferase)
- MMP13 (matrix metallopeptidase 13)
- MMP2 (matrix metallopeptidase 2)
- MMP9 (matrix metallopeptidase 9)
- NFKB1 (nuclear factor kappa B subunit 1)
- NR1I2 (nuclear receptor subfamily 1 group I member 2)
- ODC1 (ornithine decarboxylase 1)
- REL (REL proto-oncogene, NF-kB subunit)
- RELA (RELA proto-oncogene, NF-kB subunit)
- RPE65 (retinoid isomerohydrolase RPE65)
- RXRA (retinoid X receptor alpha)
- SOX17 (SRY-box transcription factor 17)
- TNF (tumor necrosis factor)
- XDH (xanthine dehydrogenase)

Set: Isotretinoin
A retinoic acid that is all-trans-retinoic acid in which the double bond which is alpha,beta- to the carboxy group is isomerised to Z configuration. A synthetic retinoid, it is used for the treatment of severe cases of acne and other skin diseases. (Chemical Entities of Biological Interest Ontology, CHEBI_6067)
Link: http://ctdbase.org/detail.go?type=chem&acc=D015474
